Cdx2 (caudal type homeobox 2) (part 4 of 5)
Mus musculus, TFLink, small- and large-scale evidence

Targets, continued:
Asnsd1, Pabpc4, Kbtbd6, Vgll4, Nherf4, Tmem50b, Slc25a16, H2ac6, Tmem168, Wdr41, Mrpl48, Cobl, Cltb, Trmt11, Rpgrip1l, Map3k4, Ccdc43, Cmtr1, Psmd1, Cdk15, Mrgprx1, Sipa1l1, Prss40, 4933415A04Rik, Pcdha7,
Or8b37, Ostc, Disc1, Drd1, Chuk, Bean1, Ncbp3, Ggcx, Cypt2, Ms4a1, Scai, Zfp142, Zfp558, Mmp27, Vps29, Grm4, Orai1, Smarcd2, Ostn, Xirp2, Pmaip1, B3galt4, Sox12, Stau2, Slc67a2,
Trib3, Ccdc32, Lig4, Trpv2, Rab34, Or52ab2, Iqcb1, Zc3h8, Fam169b, Zc3h11d, Or5p4, Fgfr3, Sval1, Chic2, Bet1, Abo, Smg7, Nfe2l1, Plekhs1, Pxylp1, Pltp, Vps39, Csf1r, Sumf2, Ncam2,
Rnf20, Ppid, Slc22a23, Fgfr4, Cldn10, Zfp821, Rprd1b, BC029722, Gpn3, Trrap, Zbtb34, Cacul1, C1ql3, Extl3, Egr3, Cacnb1, Syt9, Zfp784, Csta1, Rsu1, Nop56, Septin10, Wnt8a, Nr2f6, Numbl,
Rps25, Ephb4, Ddhd2, Cdc42bpa, Spp1, Pla2g7, Adra1b, Mnmip1, Pla2g2f, Pla2g12b, Akap4, Or10q1b, Gnpnat1, Gpatch4, Rpl27, Lyrm2, Gdf11, Macf1, Trgc3, Gm11060, Chst2, Htra2, Fig4, Bod1, L3mbtl1,
Bend7, Pptc7, Imp3, Kctd7, Vapa, Mrgprg, Hira, Rftn2, Thbs2, Ecpas, Dok6, Acp3, Naaladl1, Pwwp3a, Nfe2l3, Ormdl1, Dcaf1, Or12e13, Klhdc8b, Gabrr2, Runx1t1, Vsx2, Kntc1, Cd59b, S100a3,
Polr3k, Catsperb, Zpr1, Mib1, Atxn7l2, Fmo5, Fgd5, Rfwd3, Phxr2, Krtap19-1, Emsy, Ctnnb1, Actg2, Nkx3-2, Ankrd52, Zfr, Aldh1l2, Rsad2, Snrpc, Pdcd1, Suz12, Tmem116, Atp6v1b1, Cnr1, Eif5a,
4933427D06Rik, Ccdc149, Arid1b, Jpt1, Galnt4, Csn2, Ncapd2, Cdkn2a, C1qtnf12, 2310022A10Rik, Cyp2c66, Acbd6, Trmt10c, Wdr76, Or6a2, Rab3gap2, Brpf1, Peli3, Pcna, Rnf150, Ccdc88c, Ssr4, Prelid1, Ppp1r14bl, Pafah1b1,
Manba, Pde1c, Tubd1, Abhd11, Spa17, Snx22, Gm21961, Zfp934, Cntn2, Supt16, Pcbp3, Ankrd16, Ctdp1, Fos, Elf3, Cnga3, Schip1, Angpt1, Sclt1, Vamp8, Creld1, Cyria, Tomm22, Trp53inp1, Rtf2,
Dbt, Lrp2, Trim13, Ets2, Gm4922, Ltbp2, Ppa2, Myh9, Ldb3, Scaf11, Zbtb35, Gjc2, Wbp11, Rnf19b, Akr1c12, Pvr, Galnt1, Phldb3, Pfdn1, Mpv17l, Ttll10, Casp1, Htr2a, Kat6a, Lcn4,
Zfp37, Gcc1, Trpm2, Or5d47, Kif20a, Wsb2, Rflna, Snx29, Esr2, Ptgr3, Smyd2, Pick1, Arhgap28, Abhd4, Cbfb, Mrps5, Golga2, Atp6v0d2, Rps12, Wdr47, Kctd12b, 4930563M21Rik, Edn3, Mcmbp, Zbtb7b,
Zfp41, Taar7b, Usp34, Frmd3, Or13a24, Tor1b, Krtap6-6, Palb2, Atp5f1b, Adamts19, Aadacl2fm2, Sult2a2, Bmal2, Fam222b, Gimap3, Frem3, Socs5, Or10g1, Hoxc8, B4galt1, Ten1, Or8u8, Mbp, Tph1, Speer4e1,
Zc3hav1, Erbin, Nkx2-1, Thumpd3, Fbxl21, Tmem65, Frem2, Got2, Golt1b, Dtnb, Dbp, Gm4884, Tmem97, Coa4, Cyp4v3, Grifin, Bcap29, Kcnj2, Cdc14a, Ucn3, Eif2s1, Hsd3b7, Or10ag56, Ybx1, Tnfrsf1a,
Chst8, Scfd2, Oser1, Pum3, Aldh1a1, Hnrnpab, Paxip1, Cyp2j11, Htr7, Irs4, Galnt7, Zfp608, Rgs12, Zbbx, Sik3, Or9i14, 3300002I08Rik, Rsph3b, Cpap, 3110018I06Rik, Ywhaz, Pold3, Fam174b, Slc2a13, Zfp579,
Prl4a1, Gm17535, C1qtnf7, Plaa, Abra, Trip13, Tor2a, Sccpdh, Supt5, Gpr87, Pwwp2b, Pou4f3, Gabarapl2, Il33, Stk36, Arpc2, Klrd1, Nkx2-5, Klrk1, Vta1, Or12k5, Zfp24, Tax1bp3, Nfatc3, Rims2,
Trp53, Tssc4, Rasa4, Aard, Anapc2, Npdc1, Atp6ap2, Litaf, Prss59, Mob1b, Prokr1, Poc1a, Nadsyn1, Vgll2, Cfhr4, Myoz2, Cadps2, Ces1c, Gpr15, Slc61a1, Nav3, Tmtc4, Gtf2ird1, Bicd2, Gm2974,
Psma5, Mafb, Ccsap, Or5k8, Gstm5, Dixdc1, Dennd6b, Megf10, Parp11, Dusp9, Ankmy1, Syde1, Uxt, Sh3bp4, Flrt3, Cfhr1, Or5h17, Vmn1r198, Adamts12, Elk3, Sesn1, Crhr1, Ndufb5, Wdfy3, Rbbp8,
Pak1ip1, Upk3a, Fpr3, Sox7, Gad2, Khdrbs1, Apol10b, Tubgcp6, Sugct, Reck, Zcchc9, Frat1, Xpo1, Avpi1, Kdm2b, Pdlim2, Phkg1, F11, Otp, Cntd1, Negr1, Apoc3, Smim35, Fam209, Itpr3,
Slc25a12, Tpcn1, Psmb1, Crlf3, Nlrp9c, Sbds, Atp5po, Tnpo1, Eef1akmt2, Rdh16f2, Fhdc1, Rbm14, Slc25a22, Gpatch8, Dock9, Tdrd9, Fbxo47, Dtwd1, Iyd, Or6x1, Aco1, Vmn1r58, Kcnmb2, Heatr3, Atp6v1b2,
Tmem102, Ufc1, Gm5475, Klf2, Praf2, Vgll3, Clock, H2-Ob, Slc7a11, Kcnma1, Erich2, Pheta1, Prr33, Supt6, Cmas, Taf4b, Kdm4b, Mybbp1a, Lrrk2, Ltc4s, Lrfn5, Nim1k, Sulf2, Gm20422, Rnf157,
Cntrl, Dxo, Sdhaf2, Ovch2, Cma2, Plaur, Sec14l1, Gm6034, Dzip1l, Ciao3, Col4a6, Sh2b3, Krtap17-1, Cyp3a25, Gm9945, Dll4, Dguok, Slpi, Klf17, Epha5, Efl1, Brd8, Eif1ad, Mocs3, Mpst,
Hao1, Immp1l, Foxo3, Sik2, Hic2, Nicol1, Galntl5, Ubl3, H2ac7, A330017A19Rik, Vmn2r85, 9230109A22Rik, Fbxo43, Psg25, Myl3, Cxcr2, Cdt1, Sgms1, Esrp2, Smarce1, Slc22a5, Zfp53, Eri3, Gria1, Fmod,
Gm43738, Zmynd12, Gstm3, Clca4a, Zfyve9, Tpra1, Atp7a, Mdga1, Steap3, Aldh6a1, Cutc, Haus6, Arhgap23, Med9, Elmod2, Zfp280d, Zbed4, Bnc1, Uqcrc2, Tacr2, Mlana, Pcyox1l, Abcc10, Tyw1, Uba2,
Zfp786, Tpd52l1, Ccdc88a, Heg1, Ncbp2as2, Gm11042, Vmn1r184, C2cd3, Taf6l, Zfp326, Daam2, Or10ab4, Mast4, Krt10, Rasgrp1, Rps13, Rgs13, Dbi, Or4m1, Itgb3, Tmed5, Adamtsl3, Tmem229b, Rnf2, Slc19a2,
Cxcl1, Tmem238, Ntm, Vmn1r171, Hrc, Zfp583, Rpia, Tmem223, Maskbp3, 1700069L16Rik, Itch, Wasl, Dydc2, Zbtb12, Mprip, Naga, Manea, Ldc1, Meis2, Zfp646, Ncbp1, Uqcrh, Pygo2, Hinfp, Fgf2,
Pax1, Usp9y, Hoxa5, Rapgefl1, Cfap97, Ch25h, Fkbp6, Lrrc42, Scaper, Akr1b8, Kmt2d, Zfp655, Spata2, Fgfbp3, Ifi202b, Ttc33, Zyx, Ppp2r5d, Wdr44, Plscr1l1, Kcnj15, Fmo6, Rab33b, Rps15a, Csrnp2,
Tm9sf3, F13a1, Mettl25b, Arpc4, Ank2, Rsph1, Senp1, Ttc21a, Wdr5, Nudt18, Pmpcb, Gprin3, Ldhd, Or4f59, Tspan13, Gabrb1, Pim2, Rbm7, Cdrt4, Gm3696, Cisd3, Nol12, Arl4d, Rragc, Tmem266,
Sf3b4, Heatr5b, Rpusd4, Mitf, Tube1, Trim69, Saxo2, Pnpt1, Colec10, Slc25a19, Krtap14, Zfp938, Pgs1, Selenok, Sec14l5, Ext1, Mapkapk2, Pin4, Dlx4, Ppp2cb, Aldh18a1, Als2cl, Pramel13, Duox2, Eri2,
Dis3l, Jag1, Neurl2, Ncbp2, Actbl2, Nr4a2, Vapb, Tcaf3, Saysd1, Fancd2os, Ipmk, Tmem256, Prss27, Rtp2, Sh3pxd2a, Abhd10, Ropn1l, Hus1, Ube2z, Fv1, Arg2, Ap2a2, Nxph1, Lypd9, Gfm1,
Eef1akmt3, Il12a, Smc3, Ppm1b, Tbc1d30, Sall3, Cfap97d1, Ctsa, Ptpn12, Abhd14b, Dhx38, Cyth3, Cars2, Iqcm, Ly86, Wdr89, Calm1, Dhrs11, Lman1, Csnk1g3, Homer1, Lyar, Rps6kb1, Unc119b, Ugt2b37,
Vmn1r35, Best2, Casp12, Zfp59, Trhr, Cdc42bpg, Ipp, Abtb2, Rap1gds1, Cenps, Cnot6, Phyh, Eif4a3, Phactr4, Glt6d1, Ifi30, Gstp3, Lnx2, Daam1, Teddm2, Erich6, Trav6-2, Pdcd2l, Akain1, Gm16223,
P2ry14, Cenpa, Stt3b, Hoxa2, Prr14, Hhla1, Zmynd10, Tbc1d24, Il1r1, Plekha6, Cdh17, Paip2, Ppp2r2d, Zbtb22, Egr2, Idnk, Arap2, Prkx, Lamp1, Suco, Kif15, Immp2l, Cnot1, Galnt10, Mavs,
Fam8a1, Hspbp1, Zfp593, Ubxn8, Setd2, Or5p58, Pabpc6, Mill1, Klhl36, Slc35c1, Lipc, Hsf5, Tln2, Cnnm4, Gpr35, Trim34a, Kctd20, P2rx7, Slc9b1, Acadsb, Wfdc3, Igkv4-68, Taar2, Psmb3, Gm11437,
Wdr73, Cul1, Il22b, Ackr1, Klhl41, Gpnmb, Amer1, Iffo1, Dsg1b, Or5c1, Defb7, Rgs2, Helq, Islr2, B4galt3, Htr4, Zfp628, Or1j1, Ebf1, Pgap4, Zim1, Gdpd1, Mgarp, Fam117a, Bicdl1,
Tmem106c, Gm1979, Cspg4b, Prl3b1, Rras, Kif9, Lrrc4, Ndor1, Ccdc162, Pitpnm3, Glod4, Otulinl, Atg3, Ccni, Slc22a26, Ppp6r1, Plekho1, Tubgcp3, Snx14, Cdc73, Atp5mk, Spon2, Them4, Bard1, Mxd3,
Lamtor5, Kti12, Ppp1r3a, Pou1f1, Chmp1b2, Dnaaf19, Tmed11, Nfatc4, Eaf2, Cwf19l2, Sarm1, Cenph, Slc6a1, Myl12b, Vmn2r34, Pex11g, Tex44, Tie1, Tmem184a, Rnf181, Tmbim1, Tyr, H2aj, Cyp2r1, Pdp2,
Bud31, Xpo7, Clec1b, Gjc3, Copg1, Gars1, Bspry, Trav6n-6, Flvcr1, Pitpnm2, Rp1, Nod1, Irf5, Vmn2r7, Ecm2, Gscdt, Med13l, Dcbld1, Kif20b, Dcn, Cdc37, Mthfsd, Afg1l, Trav13-2, Atp11b,
Crhr2, Rhd, Ppox, Unc5a, Zbtb21, Fbxl12, Bin2, Rdm1, Pank2, Cfap206, Serpinb9g, Rpusd1, A530064D06Rik, Cep63, Fat1, Ear2, Umps, Lsg1, Fhit, Usp49, Pi4k2b, Smok2a, Aox2, Me1, Ak9,
Prorp, Derl1, Or52n4b, Ephb3, Trub1, Or7g33, Nat8f5, Or4c10, Tefm, Serinc1, Bag6, Pnliprp1, 2310034G01Rik, Coa5, Ppp6r3, Igkv6-32, Bmp8a, Frem1, Oas3, Fam186a, Pla2g15, Or2t6, Agap1, Dusp1, Pou2f1,
Hpse2, Pde9a, Rps2, Plcb4, Pknox1, Uap1, Slc16a10, Dip2b, Lgals3bp, Bdkrb2, C2cd2, Pfas, Cggbp1, Tmem107, Or4c15, Rc3h2, Gpr27, Rab3gap1, Rnf148, Ddx10, Tk2, Nlrp9b, Exog, Rccd1, Atl3,
Hibadh, Ufm1, Lhpp, Thsd7b, Klhl17, Plekhb1, Helz2, Sbno2, Sema4c, Fbn2, Col5a2, Fnbp1, Igkv4-74, Cyp3a13, Glrx5, Gtf2h5, Ring1, Ap2m1, Or8d4, Fry, Hif1an, Smim43, Shcbp1, Rhou, Snx16,
Zfp827, Ablim1, Or51a6, Nrip3, Pnn, Or52a5b, Mertk, Zfp534, Cmip, 4930556J24Rik, F2rl1, Lrrc3, Thap1, Ythdc2, Zfp759, Rbck1, Gm43517, Rab36, Trim9, Cox19, Gpr150, Sumf1, Gda, Zfp251, Rph3al,
Pcsk2, M6pr, Dlec1, Riok3, Mras, Zfp712, Atp5pf, Mrgpre, Tial1, Ibsp, Cdk17, Dop1a, Zc3h13, Golt1a, Purg, Cabin1, Slc25a21, Ctdsp2, Flywch2, Obox6, Gnpda2, Mgam, Sema3f, Marchf3, Iqcc,
Rtn4ip1, Cpe, Trpc6, Gucy1b2, Gm10642, Dtx2, Or2y17, Ado, Nin, Crx, Tmco1, Prss56, Gli1, Nat3, Map3k14, Arl6ip4, Dcaf17, Arhgap31, Setd6, Rcc2, Serpina3j, Zfp345, Dmpk, Syt16, Gm8005,
Isg20l2, Ubtd1, Siral2, Ptpn20, Hnrnpa3, Arrdc3, Ncapg, Med21, Ccdc85a, Rnd3, Eif4ebp1, Cct6b, Gtf3c1, Hsf2, Xaf1, Itga3, Dnajc15, Prl2b1, Med15, Nme2, Cpq, Hycc2, Atf4, Stard3, Hgf,
Stk40, Polr3e, Mllt1, Prss48, Champ1, Timm9, Gpm6b, Arih1, Or11n2, Nav1, Krtap5-2, Pik3r1, Ppp1r1b, Fmo4, Uqcc6, Blk, Larp4, Dhps, Ppfia2, Catsper2, Eno3, Bnip3l, Synpo, Ube2r2, Gspt1,
Rps6ka2, Eid2b, Prr23a1, Ska1, Zfp182, Prex2, Irs2, Gm5148, Map7d3, Gas2l1, Atg10, Iqgap1, Adgra2, Cavin3, Nlrp12, Vmn2r55, Stoml3, Epas1, Dpagt1, Ccdc28a, Dusp3, Qrfprl, Or5b107, Gfra2, Aco2,
Ocln, Meikin, Themis2, Ebpl, Dhrs1, Fhl2, Edc4, Lrrc23, Zfp658, Lrpprc, Septin1, Cdkl3, Bhlhb9, Aff2, Eif1a, Or5m10, Cited2, Alg6, Farp1, Efcab7, Or5g26, Ndufaf5, Bcl3, Zic3, Stambp,
Atl2, Farp2, Tnfsf13b, Esyt1, Ctbp2, Bace1, Muc19, H2-T3, Crybg2, Ezh1, Ndufaf6, Ormdl2, Rbbp4, Bak1, Otoa, Fam53c, Apc2, Zfp334, Tln1, Gm10340, Galnt2, Krt2, Lmln, Aox4, Gm17332,
Krtap29-1, Vtn, Cdkl4, Yju2b, Snupn, Klhl28, Cfl2, Cfap61, Pafah2, Hmga2, Pkm, Necab3, Eif3e, Zfp169, Lss, Six2, Hvcn1, E130116L18Rik, Ccdc112, Npff, Polr1f, Sprr2a3, Slc20a2, Pde10a, Dclre1c,
Ret, Cttnbp2, 5430402E10Rik, Metap1d, Sprr2b, Pisd, Gpr137b, Yaf2, Sv2b, Ap1m1, Gm5414, Mtnd1, Ccdc15, Rab11fip3, Tmem214, Cacng8, Apol7a, BC048507, Rnpc3, Hltf, Pbx4, Psd, Rnf126, Polr1c, Ikzf5,
Dsc1, Arid3b, Oga, Rab3c, Acat2, Timm8a2, Tmem86b, Wdr55, Atp1a3, Dclk2, Nrcam, Nsg2, Or10v5, Ern1, Cpsf4l, Sp9, Tmem270, Msl3l2, Spryd7, 4930558K02Rik, Or4f61, Spink10, Zfp790, Tpgs2, Nek7,
Lvrn, Eif2b4, Zfhx2, Pp2d1, Or2n1e, Arpc3, Trp53i13, Plekha1, Zfp770, Ppard, Mrpl50, Ptpn21, Zfp1007, Slco6d1, Atad1, Sh3bp5, Ube2h, Ctps2, Parp8, Or10ag58, Mafa, Slc66a1, Fabp3, Hexa, Zfp703,
Mix23, Zdhhc4, Lrr1, Kcnv1, Ugdh, Or5p64, Ppig, Ptpn11, Eif3h, Rasef, Actl6a, Chka, Rpl26, Faap24, Hrh4, Ear6, Gjb1, Ttll4, Eif3j1, Phldb1, Alkbh8, Aph1c, Mrps10, Spdye4a, Prl8a2,
Tax1bp1, Rnf187, Chst13, Ttll1, Nkiras2, 1700019A02Rik, Nme7, Defb3, Hgh1, L3hypdh, Vmn1r78, Nup88, Slitrk4, Itga2b, Vmn1r167, Speer4f1, Pomp, Nkain3, Kctd9, Mnt, Nr1i3, Zfp78, Fam168a, Gimap7, Pls3,
D5Ertd579e, Slc41a2, Wdr46, Tbce, Ddx42, Ss18, Hadha, Ptpre, Gtse1, Caln1, Tap1, Acta1, Ntng2, Hilpda, Sf3b6, Pcmtd2, Rab2a, Gart, Thap2, Smim3, Rabep2, Anapc5, Itga5, Zdhhc12, Cybrd1,
Nkain4, Mtco2, Smn1, Ptpn1, Gprc5a, Cks1brt, Wfs1, Ypel2, Mms22l, Lin54, Trib1, Ccz1, Marveld3, 4930595D18Rik, Slc38a7, Dlx1, Adh6a, Eef2k, Prkd3, Hoxc4, Insl6, Atp5mg, Depdc1b, Calml4, Lce1g,
Ms4a4b, Dusp19, S1pr1, Vdac1, Snca, Wwox, Sh3kbp1, Rbm25, Ablim2, Stx2, Zfp524, Rev1, Sfxn5, Slc30a2, Tgfa, Qtgal, Stxbp4, 5031410I06Rik, Tbr1, Arid1a, Stip1, Mcm2, Srp19, Pcdhb7, Stk32a,
Ehd1, Slc75a1, Or11j4, Slc39a4, Sdr9c7, Csrnp3, Gin1, Peli2, Commd4, Smpx, Rbl1, Cyp4a12a, Cx3cl1, Man2c1, Ptn, Ehf, Napg, Vmn1r183, Zbtb43, Abracl, Llgl2, Cep112, Relb, Pfkm, Tmem161b,
Arhgef4, Tbccd1, Gtf2e2, Or5w13, St14, Tmem184c, Ganc, Zranb3, Hspa1b, Tex264, Kdm3a, Ubxn11, Tuba1b, Hcls1, Il1rapl1, Tbx21, Dsg1c, Neil1, Stc2, Rps24, Mlh1, Tet2, Csde1, Hspbap1, A830031A19Rik,
Tcea1, Rdh5, Myof, Taldo1, Gm14401, H2bc22, Fgd4, Gpr141, Prkrip1, Pierce2, Pak2, Trim28, Mycbpap, Prkci, Chmp3, Pcdhb4, Sag, Hcrtr1, Abcf3, Ift38, Copb1, Tbc1d7, Pcx, Ep300, H2-T23,
Agk, Elovl5, Mmp20, Mdm4, Gm20431, Pgd, Slc39a12, Mrpl54, Ggn, Slc36a4, C87977, Mindy1, Tgm6, Cd69, Trio, Dnah14, Hnrnpdl, Rbm19, Slc6a9, Sct, Ppp4r1, Mindy4, Cpn1, Cotl1, Gbx2,
Kcnj4, Gria2, Yipf2, Gm8247, Ubxn4, Pcnx1, Fkbp3, Zfp112, Baiap2l2, Flt3, Ube2j2, Gmfb, Dpy19l4, Acbd5, Pacc1, Ramp2, Ssc5d, Mcoln3, Zbtb20, Sptlc1, Guca1a, Nectin2, Gm17622, Syndig1, Pip5k1a,
Hgd, Scn3b, Ripor2, Mctp2, Sned1, Mmachc, Slc66a2, Wdr4, Tspan2, Myo19, Acsl5, Dyrk1b, Gatad1, Ppp3cc, Tmem117, Tmem217, Prl2c1, Ceacam2, Or10p21, Mthfd2, Smarcc2, Tmem69, Wdr72, Camk2n2, Sdr39u1,
Pola1, Pi15, Dmrtc1c1, Tom1, Mpp4, Nrxn1, Or2r3, Or2n1b, Fgr, Defb2, Armc12, Lmnb1, Ociad2, Nap1l1, Slc24a5, Axin2, Ddit3, Cyp2j6, Gm5591, Rex1bd, Lrrc39, Slc8a3, Nrg2, Stx16, Ca3,
Eif4ebp3, Zfand4, Pkdrej, Apip, Bdp1, Pate5, Msi2, Gm3625, Dglucy, H2ac25, Kctd1, Exosc7, Iglc2, Krt20, B3gat3, Scx, Fgf3, Mrpl47, Atic, Smpd3, Dmxl1, Alpk3, Foxg1, Tmtc1, Efcab3,
Mcf2l, Txn1, Rbm15, Hyls1, Peg3, Cdca2, Apobec1, Prorsd1, Ccnt1, Dhx9, Guca2b, Prdx2, Utp4, 4932415D10Rik, Ust, Hoxa4, Ctsz, Brinp1, B4galt5, Cuta, Pitx1, Dmbx1, 6430548M08Rik, Utp14a, Cast,
Prkdc, Slc46a3, Fbxw16, Chpt1, Cnbd2, Obscn, Tnfaip2, Itpa, Pcbp4, Wdr59, Ptcd1, Ap1b1, Slc16a4, Nipsnap3a, Pkhd1, Rhox8, Slc25a44, Kif1c, Entpd8, Ap1g2, Prpf40a, Tfpi, Stum, Pitx2, Hs3st2,
Acvr1c, Ddx17, Foxc2, Dennd1c, AI854703, Asz1, Fam20b, Sh3gl1, Frzb, Tapbp, Misp3, Map3k5, Jph4, Slc27a4, Tlk1, Fam168b, Sptbn1, Ndufa7, Parp6, Nudt4, Ubiad1, Cln3, Tmem45a, Fgd2, Rmi1,
Dtwd2, B3gnt3, Lpar5, Mpped1, Zfp68, Ptch1, 2010315B03Rik, Tnfaip8l1, Slc26a4, Fam199x, Crip1, Kcnh5, Gm17555, Lmtk2, Slc72a1, Trhde, Ddx21, Spsb1, Fxn, Tnfrsf19, Klhl33, Tmem43, Tcfl5, Or4c104, Bmp2,
Acly, Mindy3, Bhlhe23, Erlin1, B4galnt2, Trim7, Mdc1, Wfdc17, Gna14, Gm4924, Or2j6, Zfp408, Scrn2, Ltb4r2, Mrps30, Hes2, Rpl10, Bzw2, Ephx2, Sec23a, Fktn, Srsf5, H2bc1, Zcrb1, Rundc3b,
Tgfbr3, Flt3l, Dppa2, Fkbp1b, Cbln1, Mrgprb4, Med16, Cpne3, Zdhhc13, Rabgap1l, Cdon, Lsm7, Map3k13, Tmem140, Slc7a6os, E2f1, Zcchc7, Sync, Ptbp2, Rpl9-ps1, Siglech, Tex30, Sntn, Lilra6, Ackr3,
Rasgef1a, Uqcrq, Nadk2, Pla2g5, Map1a, Krtap20-21, Mrpl12, Stap2, Tada2b, Tmcc1, Gramd1a, Flcn, Tubgcp5, Ube2o, Fdx2, Kcnk13, Gng10, Inhbb, Zfp457, Ace, Pms2, Ccdc150, Scyl2, Lsr, Fbxo27,
Cyp3a57, Tmem42, Srebf2, Fpr-rs3, Ckap5, Vmn2r91, Fbxl3, Fnip1, Tmem138, Ranbp6, Cyb561a3, Ubqln1, Serpinb7, Zfp932, Ly75, Lrrc1, Smcp, Cbx5, Fap, Dnajc10, Rbfox3, Garre1, Rack1, Wee1, Nkiras1,
Itpr1, Map7d1, Sprr1a, Ighv8-12, Nalcn, Lxn, Hrob, Tnni1, Marcks, Kdm8, Lrrc46, Ube2k, Bmp10, Npy4r, Abcg3, Gpld1, Psmg3, Pus3, Mmp11, Or6n1, Eif1ad3, Rnf145, Prdm15, Bcl11a, Trmt1,
Klf5, Acsl4, Lypla1, Usp47, C1qb, Ints3, Ciart, Mier1, Mief2, Slc1a3, E4f1, Fam241a, Thumpd1, Dusp2, Usp42, Gm5127, Capn15, Msn, Canx, Nrg3, Sucnr1, Zfp12, Cnksr3, Atg2b, Nol7,
Smim12, Cmtm8, Gaa, Dnm3, Dctn2, H2bc21, Kcnh7, Topors, Ddx43, Abca4, Rbm5, Cdhr3, Aagab, Zmiz2, Clip1, Rhbdl3, Atp5mf, Tpm1, Rpn1, Evi5l, Atxn2, Cyc1, Haus7, Nsfl1c, Rsad1,
Tmem125, Ptpn9, Hsd3b1, Repin1, Pbk, Plekhf1, Tfec, Vmn1r172, Pet117, Cpa2, Txnrd2, Mall, Spink12, Itgbl1, Gzmb, Tfap4, Stard6, Or8c20, Vmn1r68, Pdzrn3, Rnf168, Vcpip1, Haus4, Tmie, Mxd4,
Plat, Ranbp9, Cep83, Tas2r107, Unc13c, 4933430I17Rik, Arx, Pla2g1b, Epo, Pabpc4l, Ppm1f, Tpd52l2, Sec62, Myl6, Wscd2, Acsl6, Atp5mc3, Spop, Traf6, Eif2ak1, Mrps17, Ttll3, Lipo1, Rnpepl1, 4921524L21Rik,
Hsdl1, Rbm17, Cerk, Pten, Clmp, Anxa1, Amotl2, Ipo11, Arhgap44, Agtpbp1, Armc8, Pmm2, Prrc2a, Cnbp, Hopx, Siah1b, Acss1, Tmem143, Olr1, Il7r, Ube2g2, Snx9, Sdf2, Taar7a, Sesn2,
Gm42688, Or4b1b, Gpatch2l, Ache, Ruvbl2, Sema3g, Coro7, Sycp1, Drap1, Inca1, Frs3, Zcchc10, Chst10, Tafa2, Ufd1, Gtpbp3, Mrpl24, Hyal2, Gng3, Mmp24, Map4k1, Sack1d, Slc39a9, Slc71a2, H2-Q7,
Ca5a, Vmn2r107, Scn2a, Ubash3b, Apol7c, Pom121l12, Vmn2r10, Klhl14, Ntmt1, Tnpo3, Gm12888, Kdm3b, Ntrk2, Med1, Rap2c, Cnot4, Myt1l, Ckmt2, Mettl8, Tmod1, Antxr2, Vps13c, Arid4a, Gabpa, Pkmyt1,
Slc13a5, Gsg1l, Rgl2, Mdga2, Clta, Psmd12, Tmem25, Sap25, Dnah7a, Gpr143, Adra2b, Nfxl1, Ahnak, Chdh, Ankrd39, Terf1, Krtap10-34, Prcp, Man2b1, Entpd2, Gpm6a, Tprg1, Kctd5, Dpp10, Saraf,
Rft1, Lpin1, Tgfb2, Dlg2, Mgat4b, Il1rl1, Tspan31, Ccdc97, Mipep, Prmt7, Csrp2, Gm5901, Dcp2, Btbd2, Rapgef1, Col9a2, Large1, Ccdc60, Tmem59, Gm5916, Nxt2, Gna15, Scamp3, Ints4, Slc25a33,
Fggy, Plekhh1, Leprot, Ivl, Vdac3, Gm10330, Ear1, Polm, Sorcs1, Raet1d, L1td1, Zfp58, Cysltr2, Gemin4, Tstd2, Nr1d1, 1700009N14Rik, Zfp989, Accs, Cyp4a10, Ppp1r14b, Tph2, Thoc7, Aox3, Tcp11l1,
Galk1, Fam167b, Ddx31, Rsrc2, Prss44, Myh14, Depdc7, Ccn5, Taf15, Dtymk, Dcph1, Atp13a4, H3c1, Lrrtm3, Or8d2, Zfas1, Zfp865, Serpinb9h, Prelp, Adipor2, Umad1, Alox5, Nol10, Sergef, Crebrf,
Csn1s1, Slc22a3, Odc1, Rfc1, Dido1, Fpgt, Wars1, Slc52a3, Serpini2, Abcb4, Prl3c1, Dsel, Adnp2, Cirsr, Tmem71, Ola1, Uspl1, Stat6, Sgo1, Galm, Dcdc2a, Slc25a37, Kifc2, Gdnf, Tspan5,
Tmem178b, Szrd1, Prim1, Brca1, Gltp, Tmco5b, Zfp148, Tmem222, Aqp1, Rnpep, Odf4, Dmac1, Akr1a1, Gata1, Or10ac1, Ces2g, Pcnx2, Slc15a1, Pbrm1, Gp6, Amph, St6galnac3, Chmp2b, Meis1, Cldn20,
Nek10, Mogat1, Cherp, Svil, Serpina3i, Abca7, Mmp1b, Ntrk3, Eps8l2, Apaf1, Pim3, Grin2a, Dhx35, Or2n1c, Irx4, Slc4a2, Krtap9-5, Robo3, Gatd1, Or5m12, Cyyr1, Ddx6, Rsph3a, Zfp455, Cldn4,
Traj29, Klk1b27, Cpox, Nhej1, Cr1l, Ndc80, Cox7c, Whamm, Vasn, Tusc3, Spsb2, Prpf6, Tll1, Trpm3, Dcp1a, Tpst2, Myo1f, Pdcd5, Grik4, Akr1c6, Zc3h6, Asah1, Laptm4b, Snrpd1, Rbms1,
Dapp1, Prss36, Aig1, Xkr4, Rpl23a, Shoc1, Rab11b, Cdin1, Tarm1, Or52d3, Nsun4, Bri3, Ttll6, Adprh, Stac, Golm2, Trmt9b, Ankrd40cl, Cntnap5c, Ube2q1, Trpv3, Prdm2, Tbl1xr1, Dct, Gnai3,
Clxn, Tfap2c, Zfp563, Atp5if1, Shc1, Slc14a2, Etnk2, Nyap1, Dmwd, Or8h6, Vwa5a, Slc7a13, Prpf4, Cts3, Zfp217, Rars1, Cimap3, Adamts20, Rab11fip2, Tdpoz2, Shoc2, Taf9, Mis18bp1, Dad1, Irf8,
Mcm9, Gas2l3, Il34, Stk11, Abca5, Sos2, Slc15a3, Dhx8, Ccdc73, Mymk, Dffa, Cgrrf1, Nptxr, Ano8, Myom1, Stub1, Rassf7, Il1b, Mettl27, Myocd, Psmf1, Myzap, Ankrd54, Dhx34, Serpinb9f,
Npcd, Phox2b, Adam30, Clcnka, Timp3, Slco4c1, Dgka, Kitl, Pramel6, Vps26b, Bicdl2, Abcf2, Prkar1a, Riiad1, Anln, Ptchd1as, Mettl16, Capza3, Prss52, Gng12, Kif26b, Nsdhl, Dhdh, Agtrap, Pcdha10,
Igkv8-27, Ripor3, Stox2, Cib1, F2rl3, Npr1, Wipf2, Mcm4, Fut9, Myh13, Nol8, Aph1a, Alg8, Ctsh, Fgf1, Trmt61a, Stmn4, Cutal, Tet1, Mea1, Mecr, Nrxn2, Mmp15, Slc22a30, Larp1,
Cks2, Myrip, Adm, Pcdh8, Erc2, Apbb1, Urm1, Sec11a, Neil3, Tmed4, Htatip2, Tjp1, Oat, Reep5, Sdc2, Gucy1a2, Six3, Tmem212, Map3k6, Eif4a1, Atp7b, Slc30a5, Scn7a, Il36b, Knop1,
Akr1c13, Atg5, Reln, Zfp446, Vpreb1a, Tyrp1, Bco1, Ubl5, Aqp6, Spata3, Trh, Rdh11, Ido2, Morc2a, Ccne2, Nlrp2, Atg101, Pgk1, Skp1, Map2, Gm4791, Nps, Alx1, Glis2, Vmn2r104,
Anxa6, Pcca, Mxd1, H2ac1, Klhl38, Sh3gl3, Ttc5, Aspm, Bcl11b, Arhgap39, Polr2d, Sppl2a, Fam221a, Prkar2a, Hemk1, Rab30, Htra3, Pip4k2a, Prep, A1bg, Stab2, Nprl3, S100a14, Slc25a24, Ube2v1,
Wdr38, Pdlim3, Xrcc2, Rchy1, Csn3, Eif1b, Tinf2, 2610021A01Rik, Zmynd15, Gins3, Ryr3, Ralgps1, Lrp1b, Hs3st4, Tex21, 4930555F03Rik, Ccdc47, Kcnip3, Adgrb1, Cd22, Elp4, Nars2, Ehd2, Elmo1, Grsf1,
Gdpgp1, Rpl28, Utp11, Scp2, Ptpn2, C4bp, Lrrc41, Ssh3, Timeless, Mtdh, Eef2kmt, 1700020N01Rik, Klkb1, Dagla, Helt, Tnfsf10, Mplkip, Cks1b, Ankfy1, Chmp7, Rnf135, Cdkl2, Pld1, Rnmt, Rps6ka3,
Rps23rg1, Flg2, Ttyh3, Mboat2, BC034090, Pagr1a, Prelid2, Lmo3, Lcmt1, Adam12, 4930544G11Rik, Rmnd5a, Bicd1, Chrna2, Pwp2, Il15, Lrrc30, Bcar3, Atp6v0d1, Pdk2, Utrn, Mesp2, Chil4, Plk4, Ap5z1,
Prdm9, Pramel51, Rasgef1c, Morc1, D8Ertd738e, Ndufa5, Slu7, Scgb3a2, Bltp1, Seh1l, Crebzf, Dydc1, Ppp2r5a, Fis1, Mphosph10, Bmp8b, Trim54, 8030441M13Rik, Grcc10, Casp8ap2, Top1mt, Magee1, Gpx7, H2ac11, Bag3,
Oasl2, Eda, Mettl24, Gne, Msl1, Lrba, Fez2, Lmo1, Gm5862, Atat1, Sytl4, Uhmk1, Cyp11b1, Zfy2, Dgkg, Hdac9, Mtmr14, Defb10, Or5ar1, Rpf1, Anks1b, 4933424G06Rik, Gm10837, Tex22, Slc30a4,
Ripk1, Tcaf2, Mrpl53, Baz2b, Pura, Zfp595, Fnbp1l, Mrpl57, Mgat4a, Ccn6, Pigyl, Fam187b, Slc25a54, Tbl1x, Tymp, Etf1, Pde3b, Cep89, Or5au1, Arhgef1, Foxm1, Igsf21, Rad23a, Trim3, Gprasp1,
Rad51ap1, Pcnp, Arcn1, Zfp830, Gpr141b, Rhot1, Anxa2, 5730507C01Rik, Spryd3, Or6c65, Eef1d, Kap, Ppfibp2, Snx8, Kidins220, Itga6, Pate13, Pkd2l2, Tnpo2, Prss3, Ankfn1, Clasp2, Krtcap2, Rnaseh2b, Ms4a6c,
Armcx1, Enthd1, Or5ae2, Rida, Tex35, Hif3a, Olig3, Plpp1, Eif3l, Atp1b4, Fam216b, Scn10a, Ctbp1, Cacna2d2, Rnf24, Rps20, Calhm5, Tnfsf8, Kpna1, Taf7, Cby3, Abca17, Lrp3, Sigirr, Amtn,
Sdk2, Xiap, Dipk2a, Bmp2k, Prr5, Rergl, Efna1, Trir, Rrs1, Plod3, Hsd17b14, Atcay, Slc35h1, Kcnd2, Dffb, Ces1f, Cfap53, Nova2, Napepld, Lig1, Nfat5, Dusp29, Dok5, Ints10, Cfap58,
Cyb5d2, Gpr139, Cldn17, Pms1, Glis1, Chst5, Ocel1, Naa16, Prkaa1, Oip5, Syt11, 1700006A11Rik, Fam53b, Csgalnact1, Cpne8, Tle1, Rtn2, Dennd2a, Cfap65, Gm10220, Map2k3, Cnksr1, Sncaip, Actr6, Emc3,
Sox4, Exoc4, Lpl, Trcg1, Stx3, Ggnbp1, Zfp72, Fryl, Usp53, Zfx, Pagr1b, Snx15, Rb1cc1, Dhx33, E2f3, Arnt2, Lmnb2, Cep350, Zfyve16, Agr3, Apon, Dazl, Dcaf5, Tpp1, Etfrf1,
Leg1, Dcx, Taf1, Dbn1, Rrp9, Slc27a5, Spag11, Ulk1, Fam180a, Txndc16, Bace2, Hspb7, Styx, Uqcc5, Tmem126b, Mospd3, Ccdc40, Eef1akmt1, Ubxn10, Tespa1, Tmem245, Or51v8, Ttl, Zfp81, Zwint,
Cd274, Cryzl2, Hmcn1, Tmprss7, Sox5, H2ab1, Xrcc4, Ctnnal1, Erln, Mapk11, Mettl21e, Cyp2b10, Kcns3, Or56b34, Nup43, Cdca8, Usp16, Lekr1, Styxl1, Arvcf, Ermard, Sgk2, Aatk, Lrrtm4, Adam7,
Cpsf7, Ak3, Phf7, Gstz1, Arid5b, Kpna2, Grin3a, Tmem101, Zfp2, Simc1, Pdpr, Rbak, Mkks, Pla2g4a, Ube4a, Tnfaip3, Nipa1, Gli2, Rarres2, Esrrg, Msl3, Map3k8, Slco1a6, Ppp1r42, Gltd3,
Adamts9, Zkscan5, Cux2, Polr1g, B3galt2, Zc3h15, Sis, Psmb8, Eif1ax, Gpalpp1, Ssr1, Jmy, Zfp641, Stk26, D7Ertd443e, Fam110b, Mif, Zmym2, Tmem229a, Tdrd3, Chst15, Agpat3, Gata6, Fbxo36, Sec24a,
Hecw1, Sft2d1, Mad2l1bp, Asb13, Fam241b, Nif3l1, Phf3, Pepd, Hmox2, Gm10521, Col15a1, Bax, Spidr, Yipf1, Fam219a, Slc7a10, Clasrp, Nepn, Coq8b, Vmn2r74, Eid2, Dhfr, Iqck, Tfg, Rcor3,
Acot13, Mtarc1, Abr, Ednrb, Hspb8, Safb, Lrrc4c, Ccdc38, Tm7sf3, Lamb1, Abca16, Hsd17b6, B3gnt7, Slc22a15, Fbn1, Traf2, Chmp2a, Abtb3, Pdcd10, 2200002D01Rik, Ferry3, Pop1, Spag1, Gosr1, Ctns,
Fabp2, Pdpk1, Gclc, Psmg2, Bclaf3, Znrf1, Slc1a5, Txndc15, Snx18, Depdc5, Parn, P4ha3, Mtmr3, Tmem26, Nxph2, Terb1, Rnase10, C1galt1c1, Tsga10, Vmn2r62, Myct1, Kif1b, Zscan20, Luc7l2, Mapk8ip3,
Wdr91, Tex47, Armc10, Cc2d1b, Josd1, Ormdl3, Fam3d, Mdh1, Cd70, Cd2ap, Akap6, Filip1, Gnb1l, Brinp3, Wdr36, Itga11, Plpp4, Slco1a4, Pigr, Or8k24, Pabpn1, Tfb1m, Apof, Hsd17b2, Xndc1,
Mb21d2, Dnajc6, Rai14, Fkbp1a, Il20, Tnfrsf11b, Tpd52, Slc17a9, Prl7c1, Bltp3a, Pard3, Or2w2, Acot2, Cldn12, Pheta2, Twist1, Grem2, Edn2, Sltm, Ppm1d, Rbmx2, Gm10715, Colq, Eepd1, Mapk8,
Sgo2, Tom1l1, Gm10719, Naa60, Wdr37, D630036H23Rik, Ect2l, Calca, Wac, Scn2b, Or4k6, Pate12, Ankrd45, Mrpl30, Chrna1, Atg4d, Prdx5, Eprs1, Scg2, Krt6b, Cdc42ep2, Atp13a3, Kdelr1, Nupr2, Lpar2,
Kctd10, Rcbtb1, Cyth1, Socs6, Mrpl32, Gabpb1, Usp3, Strip1, Kcne1, Pbld2, Hmgcs2, Drc7, Pck2, Vwde, Rgs9, Chchd1, Myl12a, Or14c41, Dnajc5, Disp3, Dqx1, Nradd, Gstt1, Ifna4, Poc5,
Galc, Smad7, Nkapl, F2, Usp25, Rpl13, Dmap1, Or8k3, Fam185a, Amdhd1, Pou4f2, Pcdhb14, Or8b12i, Zfp963, Large2, Gjb6, Hoga1, Usp12, Slc30a9, Fcf1, Ano6, Fancb, Tmsb15b2, L2hgdh, Vmn1r5,
Cntn3, Kdm6a, Lrp5, Socs3, Asah2, Rab5b, Bfar, Or56a4, Mia2, Dmtf1, Bnc2, Pfn1, Uchl3, Med6, Dock3, Taf13, Hap1, Ccno, Siae, Rps16, Ms4a13, Erg, Rhbdf2, Or4a77, Cdk9,
Cdx2, Klhl42, Cln5, Ankef1, Yif1b, Nop14, Myo7b, Cenpo, Memo1, Esp1, Or52a33, Zfp92, Mbtd1, Zfp462, Taf12, Nfkbib, Cycs, Cdk12, Armc6, Shisal1, Scamp5, A430033K04Rik, Ap1s3, Areg, Mrpl40,
Sirt6, Hyal3, Tmem260, Sec22b, Slc16a2, Zfp512, Kbtbd8, Herpud2, Or13c9, Nek3, Gen1, Ssr2, Mlxip, Kmt5c, Serinc5, Asph, Slc25a32, Rdh14, Arhgap1, Gm3739, Adcy10, Epb41l4a, Cdh12, Taf6, Cln8,
Pole3, Gar1, Amelx, Trim55, Npffr2, Tmem169, Stard5, Spin1, Agrp, Foxd2, Vps11, Pitrm1, S100a9, Rab40b, Bach1, Or4e5, Cep57l1, Idi2, Ttll13, Ercc2, Ttc23, Mink1, Esrrb, Tpm3, Nfkbie,
Twnk, Or11h4b, Cep192, Cabp5, Lrrc4b, Nipal2, Mkln1, Foxp4, Cck, Sh3tc1, Kcnq4, Aspg, Tdpoz3, Plekhm1, Cd300c, Chmp6, Vti1a, Tram1, Ism2, Faap100, Add1, Las1l, Usp35, Gpr75, Cox6b1,
Dgkh, Rbm45, Ascl3, Psmd4, Smchd1, Dhrs7c, Katnal1, Semp2l1, Dennd11, Pdk3, Vmn1r180, Igdcc4, Stk25, Rad21l, Prn, Or10z1, Ttc41, Hsp90b1, Cenpu, Or2b28, Kif28, Arl14, Parpbp, Pecr, Tbc1d10a,
Spon1, Fzd2, Cdv3, Clec9a, Pign, Fmr1, Mrpl3, Styxl2, Senp5, Klc4, Phlpp1, Lamb2, Ralbp1, Klhdc3, Kcne4, Rps7, Apol10a, Hbp1, Carm1, Zfp354b, Or52h9, Apoa5, Gper1, Nuggc, Ints6
